regulation of actin cytoskeleton organization
Schizosaccharomyces pombe, Gene Ontology annotations

Any process that modulates the frequency, rate or extent of the formation, arrangement of constituent parts, or disassembly of cytoskeletal structures comprising actin filaments and their associated proteins.

Identifier: GO:0032956
Synonyms: regulation of actin cytoskeleton organisation
Parent terms: is a regulation of actin filament-based process; is a regulation of cytoskeleton organization
Regulates: regulates actin cytoskeleton organization
Child terms with annotated genes: regulation of actin filament length (8); regulation of actomyosin structure organization (10); regulation of actin filament organization (10)
Aspect: biological process
Evidence codes: IBA biological aspect of ancestor; IEA electronic annotation; IMP mutant phenotype

Genes annotated directly (8):
- rho1 (Rho family GTPase Rho1): involved in, IMP PMID:9372443; IMP PMID:9491802; IBA
- pck1 (protein kinase C (PKC)-like Pck1): involved in, IEA
- rga1 (Rho-type GTPase-activating protein Rga1): involved in, IMP PMID:11737264
- skb15 (p21-activated protein kinase inhibitor Skb15): involved in, IMP PMID:11389855
- ssp1 (calcium/calmodulin-dependent (CaMKK) protein kinase Ssp1): involved in, IMP PMID:10233158
- pom1 (DYRK family cell polarity protein kinase Pom1): involved in, IMP PMID:14663827
- sid2 (serine/threonine protein kinase (NDR family) Sid2): involved in, IMP PMID:20805322
- pck2 (protein kinase C Pck2): involved in, IEA

Genes annotated directly: involved in, IBA (6):
rho2 rho5 rho3 rho4 naa20 wat1

Further genes annotated to more specific terms (17):
- twf1 (twinfilin)
- cdc2 (cyclin-dependent protein kinase Cdk1/Cdc2)
- abp1 (cofilin/tropomyosin family protein abp1)
- ppc89 (protein Ppc89)
- plo1 (Polo kinase Plo1)
- acp1 (F-actin-capping protein alpha subunit)
- clp1 (Cdc14 family protein phosphatase Clp1)
- acp2 (F-actin-capping protein beta subunit acp2)
- rga4 (Rho-type GTPase-activating protein Rga4)
- gmf1 (actin regulatory protein gmf1)
- bzz1 (diacylglycerol-binding protein Bzz1)
- shd1 (Sla1 family protein Shd1)
- shk1 (PAK-like kinase Shk1)
- arc5 (ARP2/3 actin-organizing complex subunit Arc5)
- cdc12 (cytokinetic formin Cdc12)
- kin1 (MARK/PAR-1 kinase Kin1)
- sty1 (mitogen-activated protein kinase Sty1)
